Transcription factor: PRR12 (proline rich 12)
Species: Homo sapiens
Database: ChEA3 tissue library, breast
Content: genes co-expressed with the factor in samples of this tissue

Co-expressed genes (300):
SCAF1, NCOR2, TNRC18, ATN1, SYMPK, CIC, ZNF865, KMT2B, SNRNP70, MED25, BICRA, CAMTA2, SIX5, PIP5K1C, LTBP3, INTS1, LENG8, MAU2, CABIN1, PTPN23, TNK2, POLRMT, NEURL4, NUMA1, ZC3H3,
SRRM2, GRAMD1A, RERE, NFIC, SNAPC4, PKD1, NISCH, LRCH4, SPPL2B, PAK4, ZC3H4, FZR1, PPP1R12C, PTOV1, SAMD4B, ARHGEF17, ZMIZ2, FBRSL1, CICP14, MAP3K11, RP11-1212A22.1, TAF1C, WDR24, PHRF1, SRCAP,
CAPN10, TSC2, CAPN15, MBD6, RAI1, TMEM259, PKD1P1, PIGQ, ANAPC2, TLE2, FIZ1, SCAMP4, INPP5E, ATP13A1, PKD1P6, SCAP, MGRN1, TYK2, MIB2, ZNF444, BTBD2, RP11-958N24.1, HDAC7, ASB16, EPN1,
MZF1, RNF31, DMPK, CLCN7, TUBGCP6, FHIP2B, RP11-274B21.3, RTEL1-TNFRSF6B, OBSL1, LZTS2, LAMA5, AHDC1, ZNF213, ZNF316, TECPR1, CEP170B, WDTC1, SLC38A10, SF3A2, WDR81, FKBP8, PNKP, ZBTB7B, FAAP100, PLEKHH3,
MED16, ARHGEF1, MAPK8IP3, NCKAP5L, AGRN, CNKSR1, WDR6, RHOT2, DGKQ, ARHGAP33, FBXO46, CCDC97, TBC1D17, TELO2, ABHD17A, SBNO2, SETD1B, ARHGEF10L, GAK, IRF2BP1, RUSF1, ARFGAP1, CTBP1, GGA1, RABL6,
EML3, PRR36, MAP1S, MYO15B, KMT2D, CAMSAP3, STRN4, SLC12A7, RP11-384K6.6, TP53I13, CLASRP, EHMT2, PACS2, STAT6, MED12, LMF1, TBC1D10B, SGSM2, RP11-514P8.6, PLEKHM2, APBB3, DMWD, LZTR1, ZSCAN18, GRK2,
USP20, GAA, SLC26A1, RNPEPL1, SH3GLB2, AP1G2, SORBS3, D2HGDH, WIZ, DENND4B, RAB11FIP3, CUL9, ATP13A2, TRPM4, FASTK, PCNX3, DOCK6, GLIS2, INPPL1, CDAN1, MLLT6, ADGRL1, TMEM86B, REPIN1, MAN2C1,
PLXNB1, NUCB1, C1orf159, ZC3H7B, ARAP1, MINK1, MROH1, IDUA, FOXP4, MAP3K6, PPP1R16A, SGSH, HDAC10, ZNF862, FBRS, ZBTB48, PACS1, ABCA7, BCAM, LMF2, FLYWCH1, LRP3, AMDHD2, KRABD3, PLD3,
TNFRSF14, TBKBP1, COL18A1, ACAP3, PLXNB2, ZNF205, CHERP, FBXL19, HGS, DHX34, PPP6R1, PIDD1, BRF1, ZNF628, TSPOAP1, SLC2A4RG, MIDN, JMJD7-PLA2G4B, AKAP17A, IRF3, PPAN-P2RY11, ANKRD11, SHC2, FAM193B, SYNGAP1,
TAB1, BBS1, PPP1R37, RNF44, DGKZ, NPIPB5, RFNG, ANO8, HCFC1, PARP10, ARID1A, PNPLA7, ATXN2L, ATG2A, PFKL, WASH2P, ZNF646, FBXW5, MAP2K7, ZNF784, CUL7, ADAMTS10, NPIPA1, SIPA1L3, TMEM175,
MAST2, AGAP3, RHBDF1, STK25, PRRC2A, LTBP4, PTPRF, CREBBP, BAHCC1, NPDC1, CBX7, FCGRT, TNS2, SSBP4, ZDHHC1, SYVN1, ZNF777, TEAD3, UBALD1, R3HDM2, NOTCH3, RING1, HSF1, WDR90, SUPT5H,
AP2A1, AC138969.4, TCIRG1, GLI4, OBSCN, SCRIB, MEGF6, CC2D1A, MMP25, TP53I11, ATF6B, GIGYF1, RP11-274B21.4, ABCA2, SLC27A1, PELP1, OGFR, WASH7P, RABEP2, WBP1, AP3D1, NHSL3, FAM157A, SKI, ARVCF
